# p53 signaling

Organism: Mus musculus
Source: miEAA, miRPathDB WikiPathways mature

microRNAs (12):
mmu-miR-133a-3p, mmu-miR-16-5p, mmu-miR-1843b-5p, mmu-miR-18a-5p, mmu-miR-195a-5p, mmu-miR-23a-3p, mmu-miR-23a-5p, mmu-miR-27a-3p, mmu-miR-3090-5p, mmu-miR-346-3p, mmu-miR-423-5p, mmu-miR-499-5p
